Gene set: COPS3 human tf ARCHS4 coexpression
Species: Homo sapiens
Database: Enrichr library ARCHS4 TFs Coexp
Set type: genes whose expression correlates most with the named gene across public RNA-seq samples
Resource: http://amp.pharm.mssm.edu/archs4

Genes (299):
NUDCD1 GPATCH4 WDR75 CSE1L TTK SNU13 CTC-559E9.13 EEF1E1 MCM7 RPAP3 HAT1 LTV1 C11orf58 SUMO2 BZW1 SSBP1 RFC4 LSM12 EXO1 TPX2 SKP1 BIRC5 HDAC2 CENPU H2AZ1
PSMA2 MRPL3 LARP4 PSMC2 SUPT16H PSMA4 MRPS35 PARPBP EIF1AX PWP1 FIRRM BUB1 UMPS VDAC1 SNRNP40 DCUN1D5 RBBP8 RNASEH2A UBE2N CDC123 BCCIP AMMECR1 C1QBP NUDT21 ORC1
DDX39A TUBG1 KIF23 SNRPC USP1 ACTL6A CDCA5 HMGN2 NUP37 PARK7 DRG1 MELK ACP1 CCT2 GLRX3 G3BP1 GGCT HELLS POLE3 SLC25A5 INTS13 VRK1 RFC2 RAD54L RPA1
DEPDC1B PSMA5 WDHD1 NCAPG HAUS1 GART MCM3 DKC1 MTCH2 HNRNPC GTPBP4 SRSF3 NOP58 HSP90AB1 ATP5PB UBE2T RIOK1 DNAJC8 TMX2 NAA50 PSMB2 TRIAP1 URB2 CIP2A MCM6
SUMO1 PSMB6 MDH1 MTHFD2 NUTF2 SRSF7 GINS2 TIMM23 MAD2L1 SKA3 SAAL1 EIF3M UBE2V2 WDR43 FEN1 DHFRP1 XRCC5 SEC13 ZWINT PCMT1 NME1 TSR1 HSPD1 DNAJA1 ZNF589
SF3A3 NAA15 ERCC6L FANCI RAN SPDL1 STOML2 TPI1 KIF11 NHP2 TIMM17A RPP30 MSH2 APEX1 HNRNPR PGAM1 CCNB1 TAF9 XTBD1 CCT3 MRPL13 ZC4H2 PBK GMNN RAE1
VTA1 API5 PRMT5 SLC25A17 PSMB1 ATP5F1B PPIA SRSF10 PTGES3 PHB1 RCC1 CDCA4 MCM4 DNTTIP2 FARSB NCAPH EIF3I SNRPA1 RPF2 DEPDC1 NOLC1 PSMA3 RARS1 IARS1 ENO1
YEATS4 MRPL47 ZMYM1 CYCS RUVBL1 CNIH1 PSMD12 PAICS PSMD13 MIS18A PSMA1 XRCC6 DCAF13 EIF2S1 AIMP2 DLD NDC1 IMPDH2 PSMD14 NUP54 UNG CCDC138 RRM1 LDHB BUB3
DNAJC9 PDHB RPA3 PSMB7 CKS1B ZWILCH PLK4 VDAC3 MAD2L2 CCT8 HSPA8 HEATR1 CCT6A PA2G4 CACYBP CSTF2 TOMM22 EIF3E MRM2 PPAT PSMD11 TARS1 TUBA1B RFC3 CDC6
PPIL1 PUS7 CCT4 RRP1B WDR77 CENPN DDX21 NIP7 GLO1 RRM2 SRP9 TOMM5 PRDX3 NAE1 VDAC2 EXOSC9 TMX1 FTSJ1 CNBP MRPL15 PSMG1 BRIX1 PCNA PRDX1 TIMCC
CIAPIN1 NIFK ATIC MRTO4 LSM5 MASTL TSN RFC5 DPM1 AURKB LYPLA1 EIF4E MRPL37 CCT5 HNRNPF TRMT10C CDC23 SDHD PAK1IP1 PRIM1 NIF3L1 SRP54 NOP16 ABCE1 SAE1
EBNA1BP2 CCNA2 PPA1 PSMB5 HSPA9 MCM10 MMADHC CCT7 ILF2 NPM1 HPRT1 TMEM14B RP11-608O8.2 BRMS1L MRPL50 RSL1D1 MRPL39 UCHL3 RNF146 CEBPZ SNRPB BARD1 DTL CTPS1
